Organism: Bos taurus
Source: Gene Ontology annotations
Aspect: biological process
Evidence codes: IEA electronic annotation

Genes annotated directly: involved in, IEA (4):
IL2RG, IL9, JAK3, STAT3

GO term: interleukin-9-mediated signaling pathway
The series of molecular signals initiated by interleukin-9 binding to its receptor on the surface of a target cell, and ending with the regulation of a downstream cellular process, e.g. transcription.
Identifier: GO:0038113
Synonyms: IL-9-mediated signaling pathway; interleukin-9-mediated signalling pathway
Parent terms: is a cytokine-mediated signaling pathway; part of cellular response to interleukin-9
